Organism: Mus musculus
Source: Enrichr library MGI Mammalian Phenotype Level 4 2024
Set type: genes associated with a phenotype
Resource: http://www.informatics.jax.org/

Genes (22):
- Celf6 (CUGBP, Elav-like family member 6)
- Crtc1 (CREB regulated transcription coactivator 1)
- Ddc (dopa decarboxylase)
- Disc1 (disrupted in schizophrenia 1)
- En1 (engrailed 1)
- Esr2 (estrogen receptor 2 (beta))
- Gch1 (GTP cyclohydrolase 1)
- Lrp5 (low density lipoprotein receptor-related protein 5)
- Maged1 (MAGE family member D1)
- Mchr1 (melanin-concentrating hormone receptor 1)
- Mecp2 (methyl CpG binding protein 2)
- Mitf (melanogenesis associated transcription factor)
- Nenf (neuron derived neurotrophic factor)
- Pah (phenylalanine hydroxylase)
- Pts (6-pyruvoyl-tetrahydropterin synthase)
- Rnf180 (ring finger protein 180)
- Slc18a2 (solute carrier family 18 (vesicular monoamine), member 2)
- Slc25a12 (solute carrier family 25 (mitochondrial carrier, Aralar), member 12)
- Slc6a4 (solute carrier family 6 (neurotransmitter transporter, serotonin), member 4)
- Spr (sepiapterin reductase)
- Tph1 (tryptophan hydroxylase 1)
- Tph2 (tryptophan hydroxylase 2)

Gene set: Decreased Serotonin Level MP:0010070
